# Luminal cell, Epidermis, Prostate Cancer

Organism: Homo sapiens
Source: CellMarker 2.0
Tissue: Epidermis
Condition: Prostate Cancer

Marker genes (1):
- KRT8 (keratin 8): experiment (PMID 34911933)

Cell Ontology: CL:0002235
Papers: Epigenetic loss of heterogeneity from low to high grade localized prostate tumours. Nature communications 2021 (PMID 34911933)
